GO term: positive regulation of heterochromatin formation
Species: Candida dubliniensis CD36
Database: Gene Ontology annotations
Description: Any process that activates or increases the frequency, rate or extent of heterochromatin formation.
Identifier: GO:0031453
Synonyms: positive regulation of heterochromatin assembly; up regulation of heterochromatin formation; up-regulation of heterochromatin formation; upregulation of heterochromatin formation
Parent terms: is a regulation of heterochromatin formation; is a positive regulation of cellular component biogenesis; is a positive regulation of heterochromatin organization
Regulates: positively regulates heterochromatin formation
Aspect: biological process
Evidence codes: IEA electronic annotation

Genes annotated directly (1):
- ESA1 (NuA4 histone acetyltransferase complex catalytic subunit): acts upstream of or within, IEA
